Organism: Homo sapiens
Source: miEAA, NPInter mature

microRNAs (13):
- hsa-miR-103b
- hsa-miR-125a-3p
- hsa-miR-125b-1-3p
- hsa-miR-197-3p
- hsa-miR-199a-3p
- hsa-miR-199b-3p
- hsa-miR-19a-3p
- hsa-miR-19b-1-5p
- hsa-miR-4251
- hsa-miR-4264
- hsa-miR-4319
- hsa-miR-4324
- hsa-miR-602

microRNA set: B9D1
